Sox6 (SRY-box transcription factor 6)
Rattus norvegicus, TransmiR v3, ChIP-seq

Level 1: binding at a predicted promoter (5):
rno-mir-297 rno-mir-3075 rno-mir-140 rno-mir-2985 rno-mir-3064

Level 2: binding at a promoter supported by high-throughput data (1):
rno-mir-28
